Genetta pardina: curated Gene Ontology annotations
Source: UniProt-GOA
Evidence codes: ISS sequence or structural similarity

mitochondrial inner membrane (cellular component, GO:0005743)
- MT-CYB (Cytochrome b): located in, ISS
